Organism: Danio rerio
Source: Alliance of Genome Resources disease annotations
Evidence codes: IEA electronic annotation

Associated genes (2):
- piezo1 (piezo type mechanosensitive ion channel component 1 (Er blood group)): implicated via orthology, IEA based on pezo-1 (Cel)
- si:dkey-11f4.7 (si:dkey-11f4.7): implicated via orthology, IEA based on pezo-1 (Cel)

Further genes annotated to more specific terms (1):
kcnn4

Disease: dehydrated hereditary stomatocytosis
A hemolytic anemia characterized by altered intracellular cation content and cellular dehydration of erythocytes resulting in increased mean corpuscular hemoglobin concentrations and altered cell shapes.
Identifier: DOID:0111575
Synonyms: desiccytosis gardos; DHS; hereditary desiccytosis; hereditary xerocytosis; xerocytosis gardos
Parent terms: is a congenital hemolytic anemia
Child terms with annotated genes: dehydrated hereditary stomatocytosis 1 (1); dehydrated hereditary stomatocytosis 2 (1)
